Organism: Nakaseomyces glabratus CBS 138
Source: Gene Ontology annotations
Aspect: molecular function
Evidence codes: IEA electronic annotation

Genes annotated directly (1):
- APE1 (metalloaminopeptidase APE1): enables, IEA

Further genes annotated to more specific terms (7):
- CAGL0F02233g
- CAGL0G03641g
- CAGL0G03971g
- CAGL0I01298g
- CAGL0J03300g
- CAGL0J07568g
- CAGL0L09185g

GO term: aminopeptidase activity
Catalysis of the hydrolysis of a single N-terminal amino acid residue from a polypeptide chain.
Identifier: GO:0004177
Parent terms: is a exopeptidase activity
Child terms with annotated genes: cysteine-type aminopeptidase activity (1); metalloaminopeptidase activity (6)
